ICI-162846
Homo sapiens, Probes & Drugs

Targets (5):
- ALOX15 (arachidonate 15-lipoxygenase): biochemical pActivity 5.0
- TDP1 (tyrosyl-DNA phosphodiesterase 1): biochemical pActivity 4.45
- CYP1A2 (cytochrome P450 family 1 subfamily A member 2): biochemical pActivity 4.4
- KDM4E (lysine demethylase 4E): biochemical pActivity 4.4
- CYP2D6 (cytochrome P450 family 2 subfamily D member 6 (gene/pseudogene)): biochemical pActivity 5.3
